Organism: Homo sapiens
Source: Harmonizome dataset CTD Gene-Chemical Interactions
Set type: chemical
Association: gene-chemical associations by manual literature curation
Measurement: association by literature curation

Genes (40):
- CFTR (CF transmembrane conductance regulator)
- CCNB1 (cyclin B1)
- ABCC2 (ATP binding cassette subfamily C member 2)
- TUBA1A (tubulin alpha 1a)
- TP53 (tumor protein p53)
- POU5F1 (POU class 5 homeobox 1)
- MAPK1 (mitogen-activated protein kinase 1)
- CYP1A1 (cytochrome P450 family 1 subfamily A member 1)
- CASP3 (caspase 3)
- JUN (Jun proto-oncogene, AP-1 transcription factor subunit)
- GMNN (geminin DNA replication inhibitor)
- BUB1 (BUB1 mitotic checkpoint serine/threonine kinase)
- MAPK3 (mitogen-activated protein kinase 3)
- NPC1 (NPC intracellular cholesterol transporter 1)
- AR (androgen receptor)
- SLC22A2 (solute carrier family 22 member 2)
- CCAR1 (cell division cycle and apoptosis regulator 1)
- AHR (aryl hydrocarbon receptor)
- MAPK9 (mitogen-activated protein kinase 9)
- FASLG (Fas ligand)
- QRICH1 (glutamine rich 1)
- CXCL8 (C-X-C motif chemokine ligand 8)
- BIRC5 (baculoviral IAP repeat containing 5)
- BCL2 (BCL2 apoptosis regulator)
- ATP7B (ATPase copper transporting beta)
- FBXO5 (F-box protein 5)
- ANAPC2 (anaphase promoting complex subunit 2)
- CSF2 (colony stimulating factor 2)
- EGF (epidermal growth factor)
- NANOG (Nanog homeobox)
- MAPK8 (mitogen-activated protein kinase 8)
- NPM1 (nucleophosmin 1)
- MYT1 (myelin transcription factor 1)
- IL6R (interleukin 6 receptor)
- MAPT (microtubule associated protein tau)
- CDT1 (chromatin licensing and DNA replication factor 1)
- CCL2 (C-C motif chemokine ligand 2)
- LZTS1 (leucine zipper tumor suppressor 1)
- VEGFA (vascular endothelial growth factor A)
- PARP1 (poly(ADP-ribose) polymerase 1)

Set: Nocodazole
A member of the class of benzimidazoles that is benzimidalole which is substituted at position 2 by a (methoxycarbonyl)amino group and at position 5 by a 2-thienoyl group. It is an antineoplastic agent that exerts its effect by depolymerising microtubules. (Chemical Entities of Biological Interest Ontology, CHEBI_34892)
Link: http://ctdbase.org/detail.go?type=chem&acc=D015739
